Organism: Mus musculus
Source: Mouse Genome Informatics, Mammalian Phenotype annotations of single-gene genotypes

Genes whose perturbation gives this phenotype (12):
- Aspa (aspartoacylase): Aspa<tm1Mata>/Aspa<tm1Mata> PMID:14572139
- Atp1a2 (ATPase, Na+/K+ transporting, alpha 2 polypeptide): Atp1a2<tm2Kwk>/Atp1a2<tm2Kwk> PMID:15564586
- Dao (D-amino acid oxidase): Dao<G181R>/Dao<G181R> PMID:8100053
- Ddc (dopa decarboxylase): Ddc<tm1.1Nwlh>/Ddc<tm1.1Nwlh> PMID:23275025
- Erc2 (ELKS/RAB6-interacting/CAST family member 2): Erc2<tm1.1Sud>/Erc2<tm1.1Sud>; Erc2<tm1.1Sud>/Erc2<tm1.1Sud> PMID:19874790
- Grid2 (glutamate receptor, ionotropic, delta 2): Grid2<ho>/Grid2<ho> PMID:7914819
- Kcnj6 (potassium inwardly-rectifying channel, subfamily J, member 6): Kcnj6<wv>/Kcnj6<wv> PMID:6127146
- Mecp2 (methyl CpG binding protein 2): Mecp2<tm1.1Bird>/Y PMID:20633611
- Pah (phenylalanine hydroxylase): Pah<em1Skym>/Pah<em1Skym> PMID:33790381
- Slc18a2 (solute carrier family 18 (vesicular monoamine), member 2): Slc18a2<tm1Mca>/Slc18a2<tm1Mca> PMID:9427251
- Spr (sepiapterin reductase): Spr<tm1Spo>/Spr<tm1Spo> PMID:16532389
- Vps13a (vacuolar protein sorting 13A): Vps13a<tm1Asan>/Vps13a<tm1Asan> PMID:15686477

Phenotype: abnormal synaptic neurotransmitter level
anomaly in the amount of endogenous signaling molecules in a synaptic cleft; neurotransmitters are released on excitation from the axon terminal of a presynaptic neuron of the central or peripheral nervous system and travel across the synaptic cleft to either excite or inhibit the target cell
Identifier: MP:0002204
Parent terms: is a abnormal synaptic transmission
